Organism: Homo sapiens
Source: ChEA3 tissue library, lung
Content: genes co-expressed with the factor in samples of this tissue

Co-expressed genes (300):
KMT2C ASH1L NF1 PRRC2C USP34 AKAP9 MED13 CEP350 BAZ2B SETD2 ANKRD17 SMG1 RP11-274B21.1 CHD9 CHD6 TUT4 NIPBL ATRX HELZ ZBED6 KANSL1 UBN2 MGA LRBA ALMS1
CPLANE1 ANKRD36 NSD1 MYCBP2 ATAD2B BRWD1 PRR14L MDN1 BIRC6 RP11-1023L17.1 BDP1 PHF3 CHD2 BOD1L1 WDFY3 GOLGB1 EP300 TRIP11 HECTD4 BLTP1 KMT2A SMG1P1 VPS13C RBM12B SOS1
PCM1 BRWD3 SETD5 LRRC37A4P ZMYM2 DICER1 VPS13B CLASP1 ZC3H11A SPDYE16 PATJ NBPF19 SCAF11 RFX7 GOLGA4 CEP290 PHIP DMXL1 TPR ARFGEF1 ELK4 RNF213 VPS13A UBR3 GTF2I
MED13L NBEAL1 MRTFB PDS5A FRYL CHD8 LRRC37A2 RIF1 HERC1 MON2 ARID1B HIVEP1 ZNF782 ATM KIF1B SETX PFN1P2 SCAF8 NCOA2 LCOR USP24 DOP1A ZMYM4 TAOK1 ZNF609
SPG11 UTRN TULP4 NBPF12 PHC3 ZNF236 MTRNR2L11 NFAT5 GCC2 ZNF91 HUWE1 VPS13D ARID2 ZNF292 NPIPB4 NR2C2 ZNF407 DMTF1 RALGAPA2 TTC3 TRRAP TAS2R30 TET2 PIKFYVE PSMD10P1
ZNF678 CLOCK RP11-162G10.1 NCOA6 MTR JMJD1C CDK13 WNK1 ATG2B UBR5 TET1 RP11-188C12.2 INO80D AP000769.1 SMC5 SPEN TANC2 CEP192 ZNF460 ZNF507 NKTR PIK3C2A RP11-1264N5.1 MBD5 BRD10
PRSS48 AFF1 ZBTB37 ZFC3H1 ANKRD26 DST XRN1 LPP ERC1 RANBP2 NBPF9 NUFIP2 SHPRH RALGAPA1 GPATCH2L ERCC6L2 TMEM14EP NSD3 TRIP12 USF3 ARHGAP5 KMT2D TLK2 NBPF20 ICE1
PARP14 TCF20 FAM193A NPIPB5 SENP6 SMG1P3 DGKH PPP1R9A AFF4 BRAF LIG3 SP1 KRIT1 TNRC6A FGD6 ARID1A RC3H1 PBRM1 TMEM131 KDM5A SYNE2 RABGAP1 ATOSA CDK12 BMS1P1
MTRNR2L1 TRPM7 PCNX1 LATS1 POLR2J3 CCDC144BP ZNF514 CDC42BPA MACF1 MDM4 DDX3P1 DOCK1 SZT2 RNF169 SNX13 MLLT10 TNRC6B RBM26 NBPF14 ZNF33A PHF20L1 RP11-619A10.1 SIN3A AKAP11 SREK1
RP11-1070B7.3 TSHZ2 POGZ ARHGEF12 MKLN1 ZNF532 MED14 CH17-472G23.4 PHF14 RP11-829H16.5 PCNT CLASP2 MYSM1 TRIM24 QSER1 ARHGAP32 CCSER1 UBR2 MKRN5P BTAF1 KANSL1L NHLRC2 ZNF451 ZKSCAN8 CREBBP
ROCK2 DMXL2 EP400 LRIG2 ITPR2 HOOK3 UBR4 CNTRL RICTOR AC007000.10 KAT6B EPB41 SETBP1 CHD7 CCDC186 NPEPPS NCOR1 HERC2 STRN ZKSCAN1 N4BP2 RAB11FIP1P1 ABI2 APC USP9X
ZNF780B ASXL2 PURA TNKS LNPEP PDS5B SFT2D2 PLEKHA5 SON MAP3K2 ZNF254 WDR27 AC104058.1 CRYBG3 RSF1 FUBP1 ANKHD1 EPC2 ANKRD36B RALGAPB DDI2 UBR1 SMAD2 VPS54 LRRC37B

Transcription factor: BPTF (bromodomain PHD finger transcription factor)
